Organism: Homo sapiens
Source: Enrichr library Rare Diseases AutoRIF Gene Lists
Set type: genes associated with a disease
Resource: https://amp.pharm.mssm.edu/geneshot/

Genes (9):
- ITGB6 (integrin subunit beta 6)
- NAV1 (neuron navigator 1)
- PSMD14 (proteasome 26S subunit, non-ATPase 14)
- SCN1A (sodium voltage-gated channel alpha subunit 1)
- SCN2A (sodium voltage-gated channel alpha subunit 2)
- SCN3A (sodium voltage-gated channel alpha subunit 3)
- SLC4A10 (solute carrier family 4 member 10)
- TANK (TRAF family member associated NFKB activator)
- TBR1 (T-box brain transcription factor 1)

Gene set: Chromosome 2 monosomy 2q24
